decreased number of Rad52 foci at highly transcribed protein-coding genes
Schizosaccharomyces pombe, PomBase single-locus phenotype annotations

A cell phenotype observed in the vegetative growth phase of the life cycle in which the number of sites at which the protein Rad52 (also called Rad22) accumulates at or near highly transcribed protein-coding genes is lower than normal.

Identifier: FYPO:0004821
Synonyms: decreased number of Rad22 foci at highly transcribed protein-coding genes; reduced number of Rad52 foci at highly transcribed protein-coding genes
Parent terms: is a decreased number of Rad52 foci during vegetative growth

Genes whose perturbation gives this phenotype (1):
- dcr1 (dicer): dcr1delta (deletion, Chromatin immunoprecipitation experiment) PMID:25417108
